Organism: Homo sapiens
Source: ChEA3 tissue library, circulatory
Content: genes co-expressed with the factor in samples of this tissue

Co-expressed genes (300):
GPR157, MEFV, ZBTB8B, AC002429.5, SPATA17, FAR2P1, LRRC19, PCDHB1, LGI1, ZNF268, ANKS1B, GSTO2, TRIM72, ZNF99, CHST5, CEPT1, HNF4A, SLC24A2, AC000367.1, CNDP1, TTC39C, CCDC158, VDAC1P8, SLC35F1, PHACTR3,
PXYLP1, KLHL35, LYPD5, MYO15A, POTEI, ARHGEF26, ITPRIPL1, BCL11A, PDGFA, OR7E162P, CEP43, KCNG4, DCD, AC006509.7, CDKL1, GCNT3, PDZD7, MTR, KB-1980E6.2, FAM124A, KCNJ14, PPM1N, ADGRD2, RP11-354K4.1, ARID3A,
CTD-2521M24.4, RPS13P2, RP5-1198O20.5, SLC60A2P1, RP11-365F18.3, WDR36, ANKRD36BP1, TTC22, MTHFD2P1, RP11-358L22.2, RP11-617J18.1, CTD-2369P2.10, RP1-190J20.2, IZUMO1, TTLL2, ONECUT3, ALG14, IQCN, RP11-113I24.1, ADH6, BICDL2, IGHVII-20-3, RP13-93L13.2, RIC8B, CNR2,
PLD5, LRTM1, CELF5, UBTFL9, AMER3, UNGP1, ELAVL3, BTN3A2, SULT1A1, ABC13-47656900H15.1, ST8SIA1, GRIN2A, PER2, APOOL, PCNX2, RPS3AP46, ZNF121, PATJ, PGBD5, EEF1A1P31, RNF222, ZNF284, NCR1, RP11-15G8.1, PHACTR1,
ADD2, CNEP1R1, DCLRE1C, TMEM68, MARCHF6, ACVR2B, SLC36A2, RP11-209M4.1, SLITRK2, SIX3, SLC25A48, GBP1P1, LIN52, RAD52, AC013474.4, GJD2, GPR35, AC083899.1, MTND4P30, HMGN2P17, THRB, PLEKHS1, TBXA2R, CEACAM22P, RP11-24B13.2,
NCMAP, PCDHA5, ARF6, PCDHGB8P, C19orf67, FZD5, CCT6B, RP11-451G4.2, NOG, KLRK1, MOGAT3, ZNF114, RP11-629F19.1, AICDA, UQCRHL, SLC25A45, MYO3B, MIXL1, FAM76A, ZDHHC8BP, CAPN12, STK31, TCAM1P, DDX25, ZNF462,
FAM186A, ZNF662, ETFBKMT, DCAKD, CHDH, FFAR2, RP5-928E24.4, BCDIN3D, SCYL3, IBA57, ECT2L, PRRT2, PPIL6, RP11-484L7.1, RP11-492D6.3, RP1-296G17.3, NKX3-1, ZNF285, CFAP251, CYP3A5, HOMER2, LLNLF-187D8.1, C12orf60, BACH2, ZNF688,
AC007040.11, TAT, CTC-479C5.12, Z97634.3, OR9Q1, RP11-286N22.8, MACC1, CIROZ, MIX23, PPM1K, SENP7, CCNB3P1, CFAP107, ILDR2, ZC3HAV1, GAN, CRPPA, CA5A, ZNF835, POU2F3, GCM1, KCNT1, OR51E2, AC073055.2, RPSAP36,
RP11-154D6.2, EIF5AL1, PAN3, LYPD4, CRB1, BCL2L14, CRIPT, RP11-10O17.1, UBTFL11, LUZP2, ASB8, SLC7A9, UPK3BL1, LDLRAD1, SYT14, EIF5AP2, GRM3, EML6, MARCKSL1P2, ARX, RPS6KA6, ZBTB8A, GGT6, C2orf68, RP11-480I12.9,
STPG1, RP11-503N18.5, EFCAB11, CNOT9, C1orf167, CTD-2192J16.17, RPL23AP87, ZNF286B, SCUBE1, ZNF280B, NAALADL2, METTL2A, SKIDA1, LPIN3, MLLT3, SYT12, HTATSF1P1, PLAG1, ANKS4B, ABHD18, GEMIN6, LRRC4C, TLR10, RSKR, NPAS3,
RIPPLY3, TDRD12, HYKK, CTSW, ARHGAP44, SEPTIN14, GPM6B, FEM1A, MARVELD3, GSDMA, SLC3A1, DLX6, ABHD1, ZNF385C, DCAF4L1, CA13, RP11-687F6.4, CCR4, TSPAN19, ABC7-42418200C9.1, CCDC170, NEK8, G6PC2, CNOT7, TCF24,
CTC-543D15.1, IFNL3P1, NMD3, GPR37L1, ADAM29, CICP27, PLA2G4D, TBX6, NUGGC, CAMK2B, CADM1, TFAP4, FUT2BP, TSLIG3C, AC004386.4, AC091493.1, SLC4A1, KAT7, PNPLA1, SLC17A8, TCTN2, INPP5F, KLK11, CYP1A2, SPX

Transcription factor: ZNF333 (zinc finger protein 333)
